Influenza A virus (A/Memphis/101/1972(H3N2)): curated Gene Ontology annotations
Source: UniProt-GOA
Evidence codes: ISS sequence or structural similarity

host cell cytoplasm (cellular component, GO:0030430)
- PA (Protein PA-X): located in, ISS

host cell nucleus (cellular component, GO:0042025)
- PA: located in, ISS
